cardiac muscle cell action potential involved in contraction (GO:0086002)
Mus musculus, miEAA, GO Annotations indirect mature

microRNAs (33):
mmu-miR-301b-3p, mmu-miR-5119, mmu-miR-1195, mmu-miR-33-5p, mmu-miR-488-3p, mmu-miR-324-3p, mmu-miR-340-5p, mmu-miR-181a-5p, mmu-miR-490-3p, mmu-miR-5135, mmu-miR-1954, mmu-miR-669d-5p, mmu-miR-17-5p, mmu-miR-425-5p, mmu-miR-24-3p, mmu-miR-216a-5p, mmu-miR-741-3p, mmu-miR-671-5p, mmu-miR-298-5p, mmu-miR-1199-5p, mmu-miR-26a-5p, mmu-miR-669g, mmu-miR-9-3p, mmu-miR-15a-5p, mmu-miR-3089-5p,
mmu-miR-3071-5p, mmu-miR-709, mmu-miR-153-3p, mmu-miR-323-3p, mmu-miR-669b-5p, mmu-miR-149-5p, mmu-miR-30e-5p, mmu-miR-9-5p
